# CD40LG

Organism: Homo sapiens
Source: miEAA, miRTarBase mature

microRNAs (34):
- hsa-miR-4665-5p
- hsa-miR-4525
- hsa-miR-574-5p
- hsa-miR-5681a
- hsa-miR-6825-5p
- hsa-miR-3664-5p
- hsa-miR-7111-5p
- hsa-miR-9500
- hsa-miR-3152-3p
- hsa-miR-149-3p
- hsa-miR-625-5p
- hsa-miR-5010-5p
- hsa-miR-6785-5p
- hsa-miR-4728-5p
- hsa-miR-637
- hsa-miR-1275
- hsa-miR-6883-5p
- hsa-miR-5698
- hsa-miR-888-3p
- hsa-miR-873-3p
- hsa-miR-6797-5p
- hsa-miR-6867-5p
- hsa-miR-34a-5p
- hsa-miR-4522
- hsa-miR-4499
- hsa-miR-6855-3p
- hsa-miR-146a-5p
- hsa-miR-1249-5p
- hsa-miR-345-5p
- hsa-miR-4513
- hsa-miR-6870-5p
- hsa-miR-4455
- hsa-miR-6077
- hsa-miR-4723-5p
